GO term: RNA polymerase I general transcription initiation factor activity
Species: Saccharomyces cerevisiae S288C
Database: Gene Ontology annotations
Description: A general transcription initiation factor activity that contributes to transcription start site selection and transcription initiation of genes transcribed by RNA polymerase I. Factors required for RNA polymerase I transcription initiation include upstream activation factor (UAF), core factor (CF), TATA binding protein (TBP) and RRN3. In all species characterized, RNA polymerase I transcribes a large polycistronic transcript that is processed into several mature rRNAs (3 or 4 depending on the species), including the large subunit rRNA (28S in humans), the small subunit rRNA (18S in humans), as well as one or two additional smaller rRNAs (the 5.8S rRNA in humans). In most species, this large rRNA transcript is the sole product of RNA polymerase I. However there are rare exceptions, such as Trypanosoma brucei, where RNA polymerase I also transcribes certain mRNAs.
Identifier: GO:0001181
Synonyms: general RNA polymerase I transcription factor activity; RNA polymerase I transcription general initiation factor activity
Parent terms: is a general transcription initiation factor activity
Aspect: molecular function
Evidence codes: IBA biological aspect of ancestor; IDA direct assay; IEA electronic annotation; IGI genetic interaction; IMP mutant phenotype; IPI physical interaction

Genes annotated directly (7):
- RRN3 (rDNA-binding RNA polymerase I transcriptional factor): enables, IDA PMID:11032814; IGI with RPA43 PMID:11032814; IPI with RRN6 PMID:11032814; IPI with RPA43 PMID:11032814; 1 more
- RRN9 (Rrn9p): enables, IDA PMID:8846924
- UAF30 (Uaf30p): enables, IMP PMID:18765638; IEA
- RRN5 (Rrn5p): enables, IDA PMID:8846924
- TRI1 (Tri1p): enables, IEA
- RRN11 (Rrn11p): enables, IEA
- RRN10 (Rrn10p): enables, IDA PMID:8846924; IBA

Complexes and other annotated entities (1):
- RNA polymerase I core factor complex: enables, IDA PMID:25132180
